# Small cell lung cancer ORPHA:70573

Organism: Homo sapiens
Source: Enrichr library Orphanet Augmented 2021
Set type: genes associated with a disease
Resource: http://www.orphadata.org/

Genes (103):
- TICRR (TOPBP1 interacting checkpoint and replication regulator)
- RFWD3 (ring finger and WD repeat domain 3)
- ERCC6L (ERCC excision repair 6 like DNA helicase)
- NCAPD2 (non-SMC condensin I complex subunit D2)
- KIF2C (kinesin family member 2C)
- ZWINT (ZW10 interacting kinetochore protein)
- MCM2 (minichromosome maintenance complex component 2)
- RAD51AP1 (RAD51 associated protein 1)
- KIF23 (kinesin family member 23)
- DEPDC1B (DEP domain containing 1B)
- HASPIN (histone H3 associated protein kinase)
- RFC3 (replication factor C subunit 3)
- CENPA (centromere protein A)
- WDHD1 (WD repeat and HMG-box DNA binding protein 1)
- CCNB2 (cyclin B2)
- CKAP2 (cytoskeleton associated protein 2)
- FOXM1 (forkhead box M1)
- BUB1 (BUB1 mitotic checkpoint serine/threonine kinase)
- NUF2 (NUF2 component of NDC80 kinetochore complex)
- TTK (TTK protein kinase)
- TPX2 (TPX2 microtubule nucleation factor)
- PLK4 (polo like kinase 4)
- DTL (denticleless E3 ubiquitin protein ligase adapter)
- KIF20A (kinesin family member 20A)
- TYMS (thymidylate synthetase)
- TP73 (tumor protein p73)
- CDCA8 (cell division cycle associated 8)
- CDC45 (cell division cycle 45)
- CDK2 (cyclin dependent kinase 2)
- SMC4 (structural maintenance of chromosomes 4)
- CCNA2 (cyclin A2)
- RAD51 (RAD51 recombinase)
- TK1 (thymidine kinase 1)
- CDC25C (cell division cycle 25C)
- FANCI (FA complementation group I)
- LMNB1 (lamin B1)
- ESPL1 (extra spindle pole bodies like 1, separase)
- MYBL2 (MYB proto-oncogene like 2)
- GTSE1 (G2 and S-phase expressed 1)
- UHRF1 (ubiquitin like with PHD and ring finger domains 1)
- RB1 (RB transcriptional corepressor 1)
- ASPM (assembly factor for spindle microtubules)
- CDT1 (chromatin licensing and DNA replication factor 1)
- BRCA2 (BRCA2 DNA repair associated)
- E2F7 (E2F transcription factor 7)
- PBK (PDZ binding kinase)
- DLGAP5 (DLG associated protein 5)
- CCNB1 (cyclin B1)
- FBXO5 (F-box protein 5)
- MTFR2 (mitochondrial fission regulator 2)
- SKA3 (spindle and kinetochore associated complex subunit 3)
- TMPO (thymopoietin)
- CDC20 (cell division cycle 20)
- RCC2 (regulator of chromosome condensation 2)
- RRM1 (ribonucleotide reductase catalytic subunit M1)
- NUSAP1 (nucleolar and spindle associated protein 1)
- TIMELESS (timeless circadian regulator)
- CDK1 (cyclin dependent kinase 1)
- BUB1B (BUB1 mitotic checkpoint serine/threonine kinase B)
- CDCA5 (cell division cycle associated 5)
- EZH2 (enhancer of zeste 2 polycomb repressive complex 2 subunit)
- MCM10 (minichromosome maintenance 10 replication initiation factor)
- UBE2C (ubiquitin conjugating enzyme E2 C)
- BRIP1 (BRCA1 interacting DNA helicase 1)
- KIF4A (kinesin family member 4A)
- RACGAP1 (Rac GTPase activating protein 1)
- KIF11 (kinesin family member 11)
- PLK1 (polo like kinase 1)
- EXO1 (exonuclease 1)
- KIFC1 (kinesin family member C1)
- AURKB (aurora kinase B)
- TFDP1 (transcription factor Dp-1)
- NCAPH (non-SMC condensin I complex subunit H)
- TCF19 (transcription factor 19)
- NCAPG2 (non-SMC condensin II complex subunit G2)
- CENPU (centromere protein U)
- MELK (maternal embryonic leucine zipper kinase)
- ORC1 (origin recognition complex subunit 1)
- RCC1 (regulator of chromosome condensation 1)
- E2F8 (E2F transcription factor 8)
- DDIAS (DNA damage induced apoptosis suppressor)
- RRM2 (ribonucleotide reductase regulatory subunit M2)
- CENPF (centromere protein F)
- ATAD2 (ATPase family AAA domain containing 2)
- TP53 (tumor protein p53)
- MKI67 (marker of proliferation Ki-67)
- MCM5 (minichromosome maintenance complex component 5)
- PCNA (proliferating cell nuclear antigen)
- CDCA2 (cell division cycle associated 2)
- DNMT1 (DNA methyltransferase 1)
- ASF1B (anti-silencing function 1B histone chaperone)
- RUMY4 (RUMY family member 4)
- KIF18A (kinesin family member 18A)
- TOP2A (DNA topoisomerase II alpha)
- TRIP13 (thyroid hormone receptor interactor 13)
- NCAPD3 (non-SMC condensin II complex subunit D3)
- HMMR (hyaluronan mediated motility receptor)
- RAD54L (RAD54 like)
- CEP55 (centrosomal protein 55)
- CDC6 (cell division cycle 6)
- MCM3 (minichromosome maintenance complex component 3)
- NCAPG (non-SMC condensin I complex subunit G)
- ARHGAP11A (Rho GTPase activating protein 11A)
